Set: regulation of backward locomotion (GO:0043058)
Species: Caenorhabditis elegans
Database: WormEnrichr library GO Biological Process 2018
Set type: genes annotated to a Gene Ontology biological process

Genes (12):
- eat-4 (Major facilitator superfamily (MFS) profile domain-containing protein;putative vesicular glutamate transporter eat-4)
- pag-3 (Zinc finger protein GFI1 homolog pag-3)
- glr-1 (Glutamate receptor 1)
- unc-49 (Gamma-aminobutyric acid receptor subunit beta;Neur_chan_memb domain-containing protein;Neurotransmitter-gated ion-channel ligand-binding domain-containing protein;Neurotransmitter-gated ion-channel transmembrane domain-containing protein;uncharacterized protein)
- fax-1 (Nuclear hormone receptor family member fax-1)
- ace-3 (Carboxylic ester hydrolase)
- bar-1 (Beta-catenin/armadillo-related protein 1)
- inpp-1 (Inositol polyphosphate-related phosphatase domain-containing protein)
- unc-26 (Synaptojanin)
- stn-1 (Syntrophin-1)
- lin-10 (Protein lin-10)
- egl-3 (Neuroendocrine convertase 2)
